ascaroside biosynthetic process
Caenorhabditis elegans, Gene Ontology annotations

The chemical reactions and pathways resulting in the formation of ascaroside.

Identifier: GO:1904070
Synonyms: ascaroside anabolism; ascaroside biosynthesis; ascaroside formation; ascaroside synthesis
Parent terms: is a glycoside biosynthetic process
Aspect: biological process
Evidence codes: IBA biological aspect of ancestor; IDA direct assay; IMP mutant phenotype

Genes annotated directly (15):
- acox-1.1 (Acyl-coenzyme A oxidase acox-1.1): involved in, IMP PMID:25775534; IDA PMID:27551084; IMP PMID:29537254; IMP PMID:29863473; 1 more
- acox-1.2 (Acyl-coenzyme A oxidase acox-1.2): involved in, IMP PMID:25775534; IDA PMID:27551084; IBA
- acox-1.3 (Acyl-coenzyme A oxidase acox-1.3): involved in, IMP PMID:25775534; IMP PMID:29537254; IBA
- acox-1.4 (Acyl-coenzyme A oxidase acox-1.4): involved in, IMP PMID:29537254; IMP PMID:29863473; IBA
- acox-1.5 (putative acyl-coenzyme A oxidase acox-1.5): involved in, IBA
- acox-3 (Acyl-coenzyme A oxidase acox-3): involved in, IMP PMID:29537254; IMP PMID:29863473
- acs-7 (Acyl-CoA synthetase 7): involved in, IMP PMID:28371259; IMP PMID:29863473; IMP PMID:32702987
- cest-3 (Carboxylic ester hydrolase): involved in, IMP PMID:32702987
- cest-7 (Carboxylic ester hydrolase): involved in, IBA
- cest-8 (Carboxylic ester hydrolase): involved in, IMP PMID:32702987; IBA
- cest-9.1 (Carboxylesterase type B domain-containing protein): involved in, IBA
- cest-9.2 (Carboxylic ester hydrolase): involved in, IMP PMID:32702987; IBA
- daf-22 (Non-specific lipid-transfer protein-like 2): involved in, IMP PMID:19174521; IMP PMID:29863473
- dhs-28 (Ketoreductase domain-containing protein): involved in, IMP PMID:19174521
- hsf-1 (Heat shock transcription factor hsf-1): involved in, IMP (happens during response to heat) PMID:26759377
